# TG(22:2(13Z,16Z)/22:5(4Z,7Z,10Z,13Z,16Z)/22:2(13Z,16Z))

Organism: Homo sapiens
Source: Harmonizome dataset HMDB Metabolites of Enzymes
Set type: metabolite
Association: protein-metabolite associations by manual literature curation
Measurement: association by literature curation

Genes (34):
- APOA1 (apolipoprotein A1)
- APOA4 (apolipoprotein A4)
- APOA5 (apolipoprotein A5)
- APOB (apolipoprotein B)
- APOC3 (apolipoprotein C3)
- APOE (apolipoprotein E)
- CD36 (CD36 molecule (CD36 blood group))
- CEL (carboxyl ester lipase)
- CES1 (carboxylesterase 1)
- CETP (cholesteryl ester transfer protein)
- CPT1A (carnitine palmitoyltransferase 1A)
- CPT1B (carnitine palmitoyltransferase 1B)
- CPT2 (carnitine palmitoyltransferase 2)
- DGAT1 (diacylglycerol O-acyltransferase 1)
- DGAT2 (diacylglycerol O-acyltransferase 2)
- LIPA (lipase A, lysosomal acid type)
- LIPC (lipase C, hepatic type)
- LIPE (lipase E, hormone sensitive type)
- LIPF (lipase F, gastric type)
- LIPG (lipase G, endothelial type)
- LPL (lipoprotein lipase)
- MGLL (monoglyceride lipase)
- MOGAT1 (monoacylglycerol O-acyltransferase 1)
- MOGAT2 (monoacylglycerol O-acyltransferase 2)
- MOGAT3 (monoacylglycerol O-acyltransferase 3)
- MTTP (microsomal triglyceride transfer protein)
- P4HB (prolyl 4-hydroxylase subunit beta)
- PLB1 (phospholipase B1)
- PNLIP (pancreatic lipase)
- PNLIPRP1 (pancreatic lipase related protein 1)
- PNLIPRP2 (pancreatic lipase related protein 2 (gene/pseudogene))
- PNPLA3 (patatin like domain 3, 1-acylglycerol-3-phosphate O-acyltransferase)
- PNPLA4 (patatin like domain 4, phospholipase and triacylglycerol lipase)
- SLC27A1 (solute carrier family 27 member 1)

Link: http://www.hmdb.ca/metabolites/HMDB54561
